Organism: Bos taurus
Source: Gene Ontology annotations
Aspect: biological process
Evidence codes: IBA biological aspect of ancestor; IEA electronic annotation; ISS sequence or structural similarity

Genes annotated directly (5):
- GCLM (glutamate-cysteine ligase modifier subunit): involved in, ISS; IEA
- GOT2 (glutamic-oxaloacetic transaminase 2): involved in, ISS
- NAGS (N-acetylglutamate synthase): involved in, IBA
- TAT (tyrosine aminotransferase): involved in, ISS
- BLOC1S6 (biogenesis of lysosomal organelles complex 1 subunit 6): involved in, IEA

Further genes annotated to more specific terms (10):
- ABAT (4-aminobutyrate aminotransferase)
- ALDH1A1 (aldehyde dehydrogenase 1 family member A1)
- ALDH5A1 (aldehyde dehydrogenase 5 family member A1)
- GAD1
- GAD2
- GLUD1
- OAT (ornithine aminotransferase)
- PYCR1 (pyrroline-5-carboxylate reductase 1)
- RIMKLA (ribosomal modification protein rimK like family member A)
- RIMKLB (ribosomal modification protein rimK like family member B)

GO term: glutamate metabolic process
The chemical reactions and pathways involving glutamate, the anion of 2-aminopentanedioic acid.
Identifier: GO:0006536
Synonyms: glutamate metabolism; glutamic acid metabolic process; glutamic acid metabolism
Parent terms: is a amino acid metabolic process; is a dicarboxylic acid metabolic process
Child terms with annotated genes: L-glutamate catabolic process (5); GABA shunt (5)
